Organism: Sus scrofa
Source: miEAA, miRBase Seed family mature

microRNAs (1):
- ssc-miR-7137-3p

microRNA set: GCUGGUC
